Organism: Xenopus tropicalis
Source: Alliance of Genome Resources disease annotations
Evidence codes: IEA electronic annotation

Associated genes (1):
- smarcc2 (SWI/SNF related BAF chromatin remodeling complex subunit C2): implicated via orthology, IEA based on SMARCC2 (Hsa)

Disease: Coffin-Siris syndrome 8
A Coffin-Siris syndrome characterized by variable degrees of impaired intellectual development including speech impairment, hypotonia, feeding difficulties, and behavioral abnormalities and variable occurence of other dysmophic features that has material basis in heterozygous mutation in the SMARCC2 gene on chromosome 12q13.
Identifier: DOID:0112367
Synonyms: CSS8; SMARCC2-RELATED BAFOPATHY; SMARCC2-RELATED CONDITION
Parent terms: is a Coffin-Siris syndrome
